ceramide 1-phosphate binding
Arabidopsis thaliana, Gene Ontology annotations

Binding to ceramide 1-phosphate.

Identifier: GO:1902387
Parent terms: is a phospholipid binding; is a anion binding; is a ceramide binding
Aspect: molecular function
Evidence codes: IBA biological aspect of ancestor

Genes annotated directly: enables, IBA (5):
ACD11, GLTP3, GLTP2, GLTP1, AT4G39670
